beta Thalassemia
Homo sapiens, DisGeNET, all sources

UMLS: C0005283
Class: Disease or Syndrome

Score 0.3 or more (12):
HBB, HBA2, HAMP, TFRC, EPO, LCN2, TFR2, CAD, DHODH, UMPS, CACNA1H, HBB-LCR

Score 0.1 to 0.3 (8):
- KLF1 (KLF transcription factor 1)
- HBA1 (hemoglobin subunit alpha 1)
- HBG1 (hemoglobin subunit gamma 1)
- HBG2 (hemoglobin subunit gamma 2)
- PMCH (pro-melanin concentrating hormone)
- HBFQTL2 (hereditary persistence of fetal hemoglobin, heterocellular)
- AHSP (alpha hemoglobin stabilizing protein)
- BCL11A (BCL11 transcription factor A)

Score below 0.1, mostly text-mined (176):
G6PD, HFE, ITGA2B, MYB, SEA, RN7SL263P, CD34, UGT1A1, CAT, ENTPD1, PON1, SCD, UGT1A10, UGT1A8, UGT1A7, UGT1A6, UGT1A4, SOX6, KIDINS220, APOE, CHIT1, CSF3, GPT, GSTM1, HBD,
PSMB6, SELP, SPRR2A, YY1, GDF15, HBS1L, HPGDS, DLL1, SLCO6A1, IFNL3, GSTK1, MIR210, AFP, ALB, ANK2, ANXA5, APEX1, ABCC6, ATRX, B2M, BACH1, CA2, SLC25A20, CD19, CD37,
CD38, COL1A1, COX8A, CPB2, CREB1, CRK, CRP, MAPK14, CTAA1, CYP2E1, CYP3A4, DNASE1, DPP4, ELANE, F2, F5, FBN2, FCAR, FN1, FXN, FUT1, FUT4, GATA1, OPN1MW, GLUD1,
GSN, GSTA1, GSTM2, HBE1, HBZ, HLA-DPB1, HLA-DQB1, HLA-G, HMGB1, HPT, IFNA1, IFNA13, IGF1, IGF2, KIR3DL1, LEP, LNPEP, MAS1, NTF6B, TNFRSF11B, PRDX1, PGD, PGF, SERPINB6, PRKCSH,
MAPK1, PSMA5, PTH, RANGAP1, OPN1LW, RPS19, CCL18, SHBG, SLC4A1, SLCO2A1, SPN, SPTA1, SPTBN1, STK3, TBP, PRDX2, TERT, TGFB1, KLF10, TNF, TPH1, SLC35A2, UGDH, UGT1A, VDR,
VEGFA, TRPV1, XPO1, AIMP2, UBL4A, THOC5, TNFSF11, RNGTT, TNFRSF11A, HACD1, NOG, KL, GRAP2, H6PD, AP5Z1, SEC23B, CAP1, SORBS1, AHSA1, ZHX2, PALLD, CUL9, BRD4, PRDX5, RNF19A,
POLDIP2, SACS, SOST, CRYL1, UGT1A5, UGT1A9, UGT1A3, LARP1B, UGGT1, CD177, AICDA, ZNF471, SFMBT2, BRIP1, ATOH8, SCLT1, ERFE, SAMD14, H19, OR13J1, MIR155, MIR15A, MIR182, MIR326, OPN1MW2,
OPN1MW3
